Disease: Poor wound healing
Species: Homo sapiens
Database: DisGeNET, all sources
UMLS: C1851789
Class: Finding

Score 0.1 to 0.3 (19):
- AEBP1 (AE binding protein 1)
- C1R (complement C1r)
- COL1A1 (collagen type I alpha 1 chain)
- COL5A1 (collagen type V alpha 1 chain)
- ENG (endoglin)
- F13A1 (coagulation factor XIII A chain)
- F13B (coagulation factor XIII B chain)
- GNAQ (G protein subunit alpha q)
- CFH (complement factor H)
- CFI (complement factor I)
- ITGB2 (integrin subunit beta 2)
- CD46 (CD46 molecule)
- NGF (nerve growth factor)
- NTRK1 (neurotrophic receptor tyrosine kinase 1)
- PLG (plasminogen)
- RAC2 (Rac family small GTPase 2)
- AIP (AHR interacting HSP90 co-chaperone)
- USP8 (ubiquitin specific peptidase 8)
- HELLPAR (HELLP associated long non-coding RNA)
